Organism: Caenorhabditis elegans
Source: WormEnrichr library Gene Interaction Hubs BioGRID 2018
Set type: interaction partners of the named gene

Genes (9):
- bar-1 (Beta-catenin/armadillo-related protein 1)
- daf-2 (Insulin-like receptor subunit beta;Protein kinase domain-containing protein;receptor protein-tyrosine kinase)
- egl-15 (Myoblast growth factor receptor egl-15;receptor protein-tyrosine kinase)
- glp-1 (glp-1/Notch intracellular domain)
- let-60 (Ras protein let-60)
- let-756 (Protein let-756)
- lin-35 (Retinoblastoma-like protein homolog lin-35)
- sem-5 (Sex muscle abnormal protein 5)
- sma-6 (Serine/threonine-protein kinase receptor sma-6)

Set: par-6
